microRNA set: 5a-dihydrotestosterone (DHT)
Species: Homo sapiens
Database: miEAA, SM2miR mature

microRNAs (2):
- hsa-miR-32-5p
- hsa-miR-148a-3p
